Compound: GUANABENZ ACETATE
Species: Homo sapiens
Database: DGIdb

Targets (4):
- ADRA2A (adrenoceptor alpha 2A): agonist; ChEMBL
- ADRA2B (adrenoceptor alpha 2B): agonist; ChEMBL
- ADRA2C (adrenoceptor alpha 2C): agonist; ChEMBL
- KCNH2 (potassium voltage-gated channel subfamily H member 2): DTC
